TNIK (TRAF2 and NCK interacting kinase)
Homo sapiens, KEA3, PhosD.All library

Content: substrates predicted by PhosD

Predicted substrates (8):
- SMARCE1 (SWI/SNF related BAF chromatin remodeling complex subunit E1)
- NLK (nemo like kinase)
- TNIK (TRAF2 and NCK interacting kinase)
- MAPK1 (mitogen-activated protein kinase 1)
- IKBKB (inhibitor of nuclear factor kappa B kinase subunit beta)
- TCF7L2 (transcription factor 7 like 2)
- MAP3K7 (mitogen-activated protein kinase kinase kinase 7)
- TFAM (transcription factor A, mitochondrial)
